Phenotype: Euthyroid goiter
Species: Homo sapiens
Database: Human Phenotype Ontology gene annotations
Description: A goiter that is not associated with functional thyroid abnormalities.
Identifier: HP:0009798
Synonyms: Euthyroid goitre
Parent terms: is a Goiter
Child terms with annotated genes: Euthyroid multinodular goiter (3)

Genes with this phenotype in their diseases (3):
- EYA1 (EYA transcriptional coactivator and phosphatase 1): branchiootorenal syndrome 1 (OMIM:113650); BOR syndrome (ORPHA:107, occasional)
- SIX1 (SIX homeobox 1): branchiootorenal syndrome 1 (OMIM:113650); BOR syndrome (ORPHA:107, occasional)
- SIX5 (SIX homeobox 5): BOR syndrome (ORPHA:107, occasional)

Further genes annotated to more specific terms (3):
DICER1, PDE11A, PRKAR1A
